Organism: Homo sapiens
Source: Enrichr library DisGeNET
Set type: genes associated with a disease
Resource: https://www.disgenet.org

Genes (65):
- CEBPB (CCAAT enhancer binding protein beta)
- EWSR1 (EWS RNA binding protein 1)
- NR1I2 (nuclear receptor subfamily 1 group I member 2)
- SP7 (Sp7 transcription factor)
- DCN (decorin)
- ANXA2 (annexin A2)
- VEGFA (vascular endothelial growth factor A)
- ITGAV (integrin subunit alpha V)
- TNFRSF11A (TNF receptor superfamily member 11a)
- TNFRSF11B (TNF receptor superfamily member 11b)
- RUNX3 (RUNX family transcription factor 3)
- CALCA (calcitonin related polypeptide alpha)
- H3-3A (H3.3 histone A)
- NR3C1 (nuclear receptor subfamily 3 group C member 1)
- TWIST1 (twist family bHLH transcription factor 1)
- EGF (epidermal growth factor)
- GPX1 (glutathione peroxidase 1)
- CCL2 (C-C motif chemokine ligand 2)
- CXCL12 (C-X-C motif chemokine ligand 12)
- COA1 (cytochrome c oxidase assembly factor 1)
- HTC2 (hypertrichosis 2 (generalized, congenital))
- LUM (lumican)
- DLK1 (delta like non-canonical Notch ligand 1)
- SLC52A2 (solute carrier family 52 member 2)
- SPP1 (secreted phosphoprotein 1)
- PWAR1 (Prader Willi/Angelman region RNA 1)
- TCHP (trichoplein keratin filament binding)
- DPT (dermatopontin)
- VDR (vitamin D receptor)
- HIF1A (hypoxia inducible factor 1 subunit alpha)
- MMP2 (matrix metallopeptidase 2)
- CTSZ (cathepsin Z)
- ACP5 (acid phosphatase 5, tartrate resistant)
- PTHLH (parathyroid hormone like hormone)
- P2RY2 (purinergic receptor P2Y2)
- TP53 (tumor protein p53)
- ODF1 (outer dense fiber of sperm tails 1)
- CD14 (CD14 molecule)
- MIR127 (microRNA 127)
- AR (androgen receptor)
- MMP9 (matrix metallopeptidase 9)
- GJA1 (gap junction protein alpha 1)
- DIO3 (iodothyronine deiodinase 3)
- HLA-DRB1 (major histocompatibility complex, class II, DR beta 1)
- IL6 (interleukin 6)
- TNFSF11 (TNF superfamily member 11)
- F2R (coagulation factor II thrombin receptor)
- CALCR (calcitonin receptor)
- PDIA6 (protein disulfide isomerase family A member 6)
- HGF (hepatocyte growth factor)
- CTSA (cathepsin A)
- RUNX2 (RUNX family transcription factor 2)
- MYC (MYC proto-oncogene, bHLH transcription factor)
- MMP13 (matrix metallopeptidase 13)
- IDH2 (isocitrate dehydrogenase (NADP(+)) 2)
- MIR106B (microRNA 106b)
- EGFR (epidermal growth factor receptor)
- MARK2 (microtubule affinity regulating kinase 2)
- H3-3B (H3.3 histone B)
- ESR1 (estrogen receptor 1)
- CXCL8 (C-X-C motif chemokine ligand 8)
- TP63 (tumor protein p63)
- CTSK (cathepsin K)
- OPTN (optineurin)
- MIR302C (microRNA 302c)

Gene set: Giant Cell Tumor of Bone
